triglyceride biosynthetic process
Gallus gallus, Gene Ontology annotations

The chemical reactions and pathways resulting in the formation of a triglyceride, any triester of glycerol.

Identifier: GO:0019432
Synonyms: triacylglycerol biosynthesis; triacylglycerol biosynthetic process; triglyceride anabolism; triglyceride biosynthesis; triglyceride formation; triglyceride synthesis
Parent terms: is a triglyceride metabolic process; is a acylglycerol biosynthetic process
Aspect: biological process
Evidence codes: IBA biological aspect of ancestor; IEA electronic annotation; ISS sequence or structural similarity

Genes annotated directly (5):
- LPIN1 (lipin 1): involved in, IBA; IEA
- DGAT2 (diacylglycerol O-acyltransferase 2): involved in, IBA; IEA
- TMEM68 (transmembrane protein 68): involved in, ISS
- GPAT3 (glycerol-3-phosphate acyltransferase 3): involved in, ISS; IEA
- GPAM (glycerol-3-phosphate acyltransferase, mitochondrial): involved in, IBA; IEA

Genes annotated directly: involved in, IEA (4):
AGMO AGPAT2 GPAT4 LPGAT1

Genes annotated directly: involved in, IBA (4):
- LPIN2 (lipin 2)
- LOC112533497 (diacylglycerol O-acyltransferase 2-like)
- MOGAT1 (monoacylglycerol O-acyltransferase 1)
- GPAT2 (glycerol-3-phosphate acyltransferase 2, mitochondrial)
